Gene list: DISEASE OF MENTAL HEALTH (part 2 of 2)
Species: Homo sapiens
Database: Enrichr library Jensen DISEASES Experimental 2025
Set type: genes associated with a disease
Resource: http://diseases.jensenlab.org/

Genes, continued:
MN1, MNT, MOB1A, MOB4, MOG, MOGAT3, MON1A, MON1B, MORC1, MORC2, MOV10L1, MPHOSPH9, MPIG6B, MPV17L, MRE11, MRGPRX3, MRM1, MRM2, MROH6, MRPL11, MRPL33, MRPL46, MRPL9, MRPS11, MRPS17,
MRPS18A, MRPS18B, MRPS21, MRPS27, MRPS30, MRTFA, MSANTD1, MSANTD2, MSANTD3, MSH2, MSH3, MSH5, MSH6, MSI1, MSI2, MSL2, MSLN, MSRA, MST1, MST1R, MT4, MTA3, MTCH2, MTFR1, MTHFD1,
MTHFD2, MTIF2, MTMR2, MTNR1B, MTR, MTRR, MTX1, MTX3, MUC1, MUC17, MUC21, MUC22, MUCL3, MUSTN1, MVK, MVP, MYADML2, MYBPC3, MYH15, MYL10, MYL6, MYL6B, MYMK, MYO15A, MYO16,
MYO18A, MYO19, MYO1A, MYO1D, MYO1H, MYRF, MZF1, NAA11, NAA38, NAA40, NAA80, NAALAD2, NAALADL2, NAB2, NAGA, NANP, NAP1L5, NAPRT, NAT1, NAT10, NAT16, NAT8, NAV1, NBAS, NBEA,
NBEAL1, NBN, NCAM1, NCAM2, NCAN, NCAPG, NCCRP1, NCDN, NCK1, NCK2, NCKAP5, NCKIPSD, NCOA2, NCOA5, NCOR2, NCR3, NCR3LG1, NCS1, NDFIP1, NDFIP2, NDRG4, NDST3, NDUFA13, NDUFA6, NDUFAF2,
NDUFS3, NECAB1, NECTIN2, NEDD8, NEGR1, NEK1, NEK11, NEK4, NEK7, NELFB, NELFE, NEMP1, NEU1, NEU2, NEURL1, NEUROD6, NEXN, NF1, NFAM1, NFASC, NFAT5, NFATC4, NFE2, NFE2L2, NFIA,
NFIB, NFIX, NFKB1, NFKB2, NFKBIL1, NFKBIZ, NFYC, NGEF, NHLRC4, NICN1, NINL, NIPSNAP2, NISCH, NKAIN2, NKAIN4, NKAPL, NKIRAS1, NKX3-1, NKX6-2, NLGN1, NLGN4X, NLRP11, NLRP6, NLRP9, NMB,
NMNAT3, NMT1, NNMT, NOA1, NOCT, NOL4, NOL4L, NOLC1, NOP58, NOP9, NOS1, NOTUM, NOX4, NOXA1, NPAS3, NPAS4, NPB, NPC1L1, NPIPA1, NPIPA5, NPIPB15, NPIPB8, NPRL2, NPSR1, NPTN,
NPTXR, NQO1, NR1H3, NR2C2AP, NR2F1, NR2F2, NR3C2, NR4A1, NR4A2, NR4A3, NRAP, NRARP, NRAS, NRDC, NREP, NRG1, NRG3, NRGN, NRM, NRSN1, NRXN1, NRXN2, NRXN3, NSD1, NSD3,
NSF, NSFL1C, NSG2, NSMCE3, NSMCE4A, NSMF, NSRP1, NSUN3, NSUN6, NT5C1A, NT5C2, NT5C3A, NT5DC2, NTAN1, NTF3, NTM, NTN5, NTNG2, NTRK2, NTRK3, NTS, NUBPL, NUCB2, NUCKS1, NUDCD3,
NUDT21, NUDT3, NUFIP2, NUP160, NUP210L, NUP37, NUPR1, NUPR2, NXF1, NXPE2, NXPH1, NXPH4, NYAP2, NYNRIN, OASL, OAZ3, OGFOD1, OGFOD2, OLFM1, OLFM4, OMA1, OMG, ONECUT1, OPALIN, OPCML,
OPLAH, OPRD1, OR10C1, OR11A1, OR12D2, OR12D3, OR14J1, OR1F1, OR1K1, OR1L6, OR2A1, OR2A14, OR2A42, OR2A7, OR2B2, OR2B3, OR2B6, OR2C1, OR2H1, OR2H2, OR2J1, OR2J2, OR2J3, OR2W1, OR5C1,
OR5V1, OR6Q1, OR9A2, OR9A4, OR9I1, OR9Q1, OR9Q2, ORAI2, ORAI3, ORC5, ORM1, OS9, OSBP2, OSBPL1A, OSBPL2, OSBPL3, OSBPL9, OSGIN2, OTOA, OTUB2, OTX1, OTX2, OVCA2, OXCT2, OXER1,
OXR1, P2RX3, P2RY12, P2RY13, P2RY14, P3H3, P4HB, PA2G4, PABPC1L, PACRG, PACS1, PACSIN1, PACSIN3, PAFAH1B1, PAGE2, PAGE2B, PAGR1, PAIP2B, PAK4, PAM, PANX2, PAQR3, PARP10, PARPBP, PARVA,
PATJ, PAX4, PAX5, PAX6, PAX8, PBK, PBRM1, PBX1, PBX4, PC, PCCA, PCCB, PCDH1, PCDH12, PCDH15, PCDH20, PCDH7, PCDH8, PCDH9, PCDHA1, PCDHA10, PCDHA11, PCDHA12, PCDHA13, PCDHA2,
PCDHA3, PCDHA4, PCDHA5, PCDHA6, PCDHA7, PCDHA8, PCDHA9, PCDHAC1, PCED1A, PCGF6, PCLAF, PCLO, PCNP, PCNX1, PCNX3, PCSK2, PCSK5, PCYT1B, PCYT2, PDAP1, PDCD11, PDCD5, PDCD6IP, PDCL, PDE11A,
PDE1C, PDE2A, PDE4B, PDE7A, PDE7B, PDK1, PDK3, PDLIM2, PDLIM3, PDP1, PDSS1, PDXDC1, PDZK1IP1, PEBP4, PEF1, PEG10, PELI1, PELI3, PEMT, PER1, PER2, PER3, PERP, PEX16, PEX6,
PFAS, PFDN6, PFKFB1, PFKFB2, PFN4, PGAP2, PGBD1, PGBD5, PGC, PGGHG, PGM3, PHACTR1, PHC2, PHETA2, PHF1, PHF10, PHF12, PHF13, PHF14, PHF2, PHF20L1, PHF21A, PHF21B, PHF3, PHF5A,
PHKG1, PHLDB1, PHOSPHO1, PI16, PI4K2B, PIANP, PICALM, PIEZO2, PIGQ, PIGS, PIGW, PIK3AP1, PIK3C2A, PIMREG, PINX1, PIP, PIP4K2C, PIPOX, PITPNM2, PITPNM3, PITX3, PJA1, PKDCC, PKLR, PKN2,
PKP3, PKP4, PLA2G1B, PLA2R1, PLCB3, PLCD3, PLCH1, PLCL1, PLCL2, PLD2, PLEC, PLEKHA5, PLEKHA7, PLEKHB1, PLEKHM1, PLEKHM2, PLIN3, PLOD3, PLPP5, PLPP7, PLSCR5, PLXNA4, PLXNB2, PMCH, PMEL,
PMFBP1, PML, PNPLA7, PNPLA8, POC1A, POC1B, PODXL, POFUT1, POFUT2, POGK, POLA1, POLG, POLL, POLR1B, POLR1C, POLR2B, POLR2J, POLR2J2, POLR3H, POM121C, POM121L12, POM121L2, POMGNT2, POMT1, POP5,
POSTN, POU3F2, POU4F2, POU5F1, POU5F2, POU6F2, PP2D1, PPA2, PPARA, PPARD, PPDPF, PPIB, PPIE, PPIL1, PPIL2, PPIL6, PPIP5K2, PPM1M, PPP1R10, PPP1R11, PPP1R13B, PPP1R14B, PPP1R16B, PPP1R18, PPP1R3A,
PPP1R9A, PPP2R2C, PPP2R3A, PPP3CA, PPP3CC, PPP4C, PPP4R4, PPP6C, PPP6R2, PPRC1, PPT2, PRC1, PRDM1, PRDM13, PRDM15, PRDX5, PREX1, PRG2, PRG3, PRICKLE4, PRIMA1, PRKAG1, PRKAG2, PRKAR2A, PRKAR2B,
PRKCD, PRKD2, PRKDC, PRKG1, PRKG2, PRKN, PRKRIP1, PROCA1, PROK2, PROKR1, PROX2, PRPF18, PRPF3, PRPF40B, PRR16, PRR3, PRR35, PRR5, PRRC2A, PRRG4, PRRT1, PRRT1B, PRRT2, PRSS12, PRSS16,
PRSS21, PRSS27, PRSS33, PRSS35, PRSS37, PRSS41, PRSS51, PRSS55, PRTFDC1, PRUNE1, PSAPL1, PSAT1, PSD, PSD4, PSMA3, PSMA4, PSMB1, PSMB2, PSMB6, PSMC3, PSMD11, PSMD14, PSME4, PSORS1C1, PSORS1C2,
PSPH, PTAR1, PTBP2, PTCD1, PTCH1, PTCRA, PTDSS2, PTGES2, PTGIS, PTK2, PTK2B, PTK6, PTMS, PTN, PTP4A1, PTPA, PTPMT1, PTPN11, PTPN14, PTPRA, PTPRD, PTPRF, PTPRG, PTPRJ, PTPRK,
PTPRN2, PTPRS, PTPRT, PURG, PVALEF, PXN, PYCR1, PYCR3, PYGM, PYGO2, QARS1, QKI, QRFP, QRICH1, QSER1, QSOX2, R3HDM2, RAB11FIP3, RAB11FIP4, RAB19, RAB1B, RAB27B, RAB29, RAB2A, RAB3B,
RAB3GAP2, RAB3IL1, RAB40C, RAB4B, RAB5B, RAB6A, RAB7A, RABEPK, RABGAP1, RABGAP1L, RABGGTA, RAC3, RAD23A, RAD51B, RAI1, RALGPS1, RANBP17, RANGAP1, RAP1GAP2, RAP1GDS1, RAPGEF4, RAPGEF5, RAPSN, RARB, RASA4B,
RASD1, RASGEF1A, RASGEF1C, RASGRF2, RASGRP1, RASGRP2, RASIP1, RASL11A, RASL11B, RASSF1, RBBP5, RBBP8NL, RBFOX1, RBKS, RBM12B, RBM14, RBM15B, RBM19, RBM4, RBM43, RBM4B, RBM5, RBM6, RBMX, RBX1,
RC3H1, RC3H2, RCC2, RCCD1, RCE1, RCOR2, RDH16, REEP1, REEP2, REEP3, REG3A, RELA, RELB, RELN, REM1, RERE, REST, RETNLB, REV1, REV3L, REX1BD, RFC2, RFC5, RFLNA, RFNG,
RFPL4A, RFPL4AL1, RFT1, RFTN2, RFX3, RFXANK, RGL2, RGPD8, RGS12, RGS16, RGS18, RGS6, RGS8, RGSL1, RHBDL1, RHCG, RHEB, RHEBL1, RHOA, RHOD, RHOG, RHOT2, RIIAD1, RILPL1, RILPL2,
RIMS3, RIN1, RIN2, RIOK1, RIPK3, RIPK4, RIPPLY2, RIT2, RLBP1, RMI1, RMI2, RNASEH2A, RNASEL, RNF10, RNF103, RNF123, RNF13, RNF130, RNF14, RNF217, RNF225, RNF227, RNF34, RNF39, RNF40,
RNPEP, ROBO1, ROBO2, RORA, RORB, RORC, RP1L1, RP9, RPA3, RPEL1, RPGRIP1L, RPH3A, RPL10A, RPL10L, RPL13, RPL15, RPL17, RPL18, RPL21, RPL22L1, RPL4, RPL41, RPL7L1, RPN1, RPP21,
RPRD2, RPS10, RPS13, RPS19BP1, RPS21, RPS26, RPS5, RPS6KA4, RPS6KA5, RPS6KA6, RPUSD1, RREB1, RRM2B, RRN3, RRP7A, RSPH3, RSPH9, RSRC1, RTBDN, RTEL1, RTKN2, RTN1, RTN4RL1, RTN4RL2, RUNX1T1,
RUSC1, RWDD2A, RXFP2, RYR2, SAA1, SAA2, SAA4, SAAL1, SACK1E, SALL1, SAMD12, SAMD3, SAMD4B, SAMD5, SAMD8, SAPCD1, SAR1B, SARDH, SASH1, SATB2, SBK2, SBK3, SBNO1, SBSPON, SCAF4,
SCAI, SCAMP1, SCAMP3, SCARA3, SCFD2, SCGN, SCHIP1, SCMH1, SCN2A, SCN3A, SCOC, SCRN3, SCYL1, SDCCAG8, SDE2, SDF2, SDF2L1, SDK1, SDR9C7, SEC11A, SEC11C, SEC13, SEC23A, SEC24A, SELENOH,
SELENOO, SEMA3B, SEMA3E, SEMA3F, SEMA6D, SENP6, SENP7, SEPHS1, SERGEF, SERINC5, SERPINA1, SERPINA10, SERPINA11, SERPINA6, SERPINA9, SERPINB10, SERPINB8, SERPINC1, SERPINE1, SERPING1, SETBP1, SETD1A, SETD3, SETD6, SETDB1,
SETDB2, SEZ6, SEZ6L2, SF1, SF3B1, SF3B2, SF3B6, SFMBT1, SFMBT2, SFPQ, SFR1, SFTA2, SFXN2, SGCD, SGCE, SGCZ, SGF29, SGIP1, SGMS1, SGO1, SGO2, SGPP2, SGSM2, SH2B2, SH2B3,
SH3GL3, SH3GLB2, SH3PXD2A, SHANK1, SHANK2, SHARPIN, SHC1, SHC3, SHH, SHISA3, SHISA4, SHISA6, SHISA9, SHMT1, SHMT2, SHOX2, SHROOM4, SHTN1, SIAE, SIGIRR, SIKE1, SIL1, SIM1, SIPA1, SIPA1L1,
SIPA1L2, SIRPB1, SIRPB2, SIRPD, SIRT4, SIRT7, SIX2, SIX3, SKAP2, SKIDA1, SKOR1, SLC11A2, SLC12A5, SLC13A1, SLC13A2, SLC14A2, SLC17A1, SLC17A2, SLC17A3, SLC17A4, SLC18A2, SLC1A5, SLC20A2, SLC22A24, SLC22A6,
SLC22A7, SLC22A8, SLC24A3, SLC24A5, SLC25A12, SLC25A13, SLC25A17, SLC25A28, SLC25A34, SLC25A37, SLC26A4, SLC26A5, SLC26A6, SLC26A8, SLC27A5, SLC28A1, SLC28A3, SLC29A2, SLC2A4RG, SLC30A9, SLC32A1, SLC33A1, SLC35B4, SLC35C1, SLC35D1,
SLC35G2, SLC37A3, SLC38A3, SLC38A7, SLC39A12, SLC39A13, SLC39A8, SLC3A2, SLC41A1, SLC43A3, SLC44A4, SLC44A5, SLC45A1, SLC45A3, SLC4A10, SLC50A1, SLC5A11, SLC60A1, SLC60A2, SLC66A2, SLC68A1, SLC6A1, SLC6A12, SLC6A15, SLC6A4,
SLC6A9, SLC7A5, SLC8A1, SLC9B1, SLCO3A1, SLIT2, SLK, SMAD5, SMAP1, SMARCC2, SMCR8, SMDT1, SMG6, SMIM15, SMIM19, SMIM30, SMIM32, SMPD1, SMTNL1, SMYD2, SNAP23, SNAP91, SNAPC5, SNCA, SND1,
SNF8, SNORC, SNRK, SNRNP35, SNRPA, SNRPC, SNTG1, SNX16, SNX19, SNX27, SNX29, SOFU1, SORBS2, SORBS3, SORCS1, SORCS2, SORCS3, SORL1, SOX2, SOX5, SOX6, SOX7, SP4, SP9, SPA17,
SPACA3, SPACA4, SPAG16, SPAG5, SPANXN4, SPATA16, SPATA19, SPATA3, SPATA32, SPATC1, SPATS2, SPATS2L, SPCS1, SPCS3, SPDEF, SPDYE2B, SPDYE5, SPDYE6, SPG7, SPHK2, SPI1, SPIDR, SPINDOC, SPINK2, SPOCD1,
SPOCK1, SPON2, SPOPL, SPPL2C, SPPL3, SPRY2, SPRY4, SPTBN2, SREBF1, SRI, SRMS, SRPK2, SRR, SRRM2, SRSF6, SSBP4, SSH2, SSR1, SSRP1, ST13, ST3GAL3, STAB1, STAC3, STAG1, STARD10,
STARD3NL, STARD9, STAT6, STAU1, STAU2, STH, STIL, STIM1, STIMATE, STK24, STK32C, STK4, STMND1, STN1, STOML1, STOX1, STPG2, STRADB, STRBP, STRIP1, STRN4, STUB1, STUM, STX5, SUDS3,
SUFU, SUGP1, SULT1A1, SULT1A2, SUMF1, SUMF2, SUN1, SUN2, SUOX, SUPT6H, SUPV3L1, SUSD5, SV2B, SV2C, SVIL, SWI5, SYCE1L, SYCE2, SYCN, SYNE1, SYNE2, SYNGAP1, SYT12, SYT13, SYT14,
SYT3, SYT4, SZT2, TAC1, TAC3, TACC2, TADA1, TAF11, TAF5, TAF5L, TAF8, TAFA5, TAGAP, TAL1, TAMM41, TANC2, TANK, TAOK2, TAOK3, TAPBP, TARS2, TAS2R16, TAS2R38, TAS2R39, TAS2R40,
TAS2R5, TATDN2, TBC1D21, TBC1D5, TBC1D7, TBCA, TBL1Y, TBL2, TBR1, TBX20, TBX6, TCF12, TCF19, TCF20, TCF4, TCF7L2, TCTA, TDRD9, TDRKH, TEAD1, TEAD3, TEF, TENM2, TENM4, TENT2,
TERF1, TERF2IP, TESC, TET2, TET3, TEX10, TEX15, TEX29, TEX47, TEX54, TFAP2B, TFAP2D, TFAP2E, TFEB, TFEC, TFPI2, TGFBRAP1, TGM1, THAP3, THAP5, THBS3, THBS4, THEM4, THEM5, THEMIS,
THNSL1, THOC3, THRB, THSD7A, THSD7B, THSD8, THUMPD1, THUMPD2, TICAM1, TIFA, TIGD2, TIGD5, TIGD7, TIGIT, TIMM17A, TIMM9, TINF2, TIPIN, TKT, TKTL2, TLCD3B, TLCD4, TLL2, TLR4, TLR9,
TM2D1, TM4SF5, TM6SF2, TM9SF3, TM9SF4, TMA16, TMCO5A, TMED2, TMED4, TMEM106B, TMEM107, TMEM108, TMEM115, TMEM131, TMEM132B, TMEM132E, TMEM151A, TMEM161B, TMEM163, TMEM170B, TMEM18, TMEM181, TMEM182, TMEM200A, TMEM200C,
TMEM219, TMEM225B, TMEM229A, TMEM239, TMEM242, TMEM243, TMEM245, TMEM25, TMEM250, TMEM258, TMEM33, TMEM41A, TMEM51, TMEM59L, TMEM63C, TMEM64, TMEM67, TMEM70, TMEM71, TMEM81, TMEM82, TMEM88, TMEM89, TMIGD1, TMPPE,
TMPRSS12, TMPRSS5, TMSB4Y, TMTC4, TMX2, TNC, TNF, TNFRSF6B, TNNC1, TNNI3K, TNR, TNRC18, TNRC6A, TNXB, TOB2, TOM1L2, TOMM20L, TOMM34, TOMM40, TOMM6, TOP3A, TOR4A, TOX, TOX3, TP53I3,
TPD52L2, TPGS2, TPH1, TPM3, TRABD, TRAF3, TRAF3IP2, TRAIP, TRAK2, TRANK1, TRAPPC1, TRAPPC6B, TRAT1, TRDN, TRHDE, TRIL, TRIM10, TRIM15, TRIM26, TRIM27, TRIM28, TRIM31, TRIM32, TRIM33, TRIM38,
TRIM39, TRIM40, TRIM46, TRIM48, TRIM56, TRIM73, TRIM8, TRIP4, TRMT10C, TRMT112, TRMT61A, TRMT9B, TRO, TRPC4, TRPC7, TRPV5, TRPV6, TRUB2, TSFM, TSHB, TSHZ2, TSHZ3, TSLIG2, TSLIG3B, TSNARE1,
TSPAN2, TSPAN31, TSPAN5, TSR1, TSSK4, TSSK6, TTBK1, TTBK2, TTC12, TTC28, TTC29, TTC36, TTC39C, TTC9, TTL, TUBA1B, TUBB, TUBGCP6, TULP1, TULP4, TUSC1, TUSC2, TWF2, TWIST2, TXNL4B,
TYR, TYW1B, TYW3, TYW5, U2AF2, UBA52, UBA7, UBAP2L, UBD, UBE2D3, UBE2E1, UBE2E3, UBE2L3, UBE2L6, UBE2M, UBE2W, UBE2Z, UBE3B, UBE4A, UBR5, UBXN2A, UCK1, UGGT2, UGP2, UHRF1,
UIMC1, UMAD1, UNC119, UNC119B, UNC45A, UNC5A, UNC5CL, UNC5D, UNC79, UPK2, UPK3BL1, UPP2, UQCC2, UQCRC1, UQCRHL, URB2, USF2, USH2A, USP19, USP28, USP3, USP33, USP4, USP47, USP49,
USP5, USP7, USP9Y, UTP25, UTRN, UTS2, UTY, UVSSA, VAMP2, VAMP3, VARS1, VARS2, VAT1L, VAX1, VEGFB, VGF, VGLL4, VMO1, VPS16, VPS26A, VPS26C, VPS33B, VPS35L, VPS37B, VPS37D,
VPS41, VPS54, VPS8, VRK1, VRK2, VSIG10, VSIG2, VSTM2A, VTI1A, VWA7, VWC2, VWC2L, VWDE, WASHC3, WBP1L, WBP2NL, WDPCP, WDR12, WDR24, WDR25, WDR27, WDR36, WDR46, WDR59, WDR73,
WDR74, WDR82, WDR90, WDSUB1, WFIKKN1, WFS1, WHR1, WNK2, WNT1, WNT10B, WNT3, WNT7B, WNT9B, WRN, WSB2, WSCD2, WWC1, WWTR1, XKR6, XKR7, XPNPEP3, XPO4, XRCC2, XRCC3, XRN2,
XYLT1, YDJC, YEATS4, YIF1A, YIPF4, YIPF7, YJEFN3, YLPM1, YOD1, YPEL1, YPEL3, YPEL4, YTHDF2, YWHAB, ZAP70, ZAR1L, ZBED8L, ZBTB11, ZBTB12, ZBTB16, ZBTB20, ZBTB21, ZBTB22, ZBTB26, ZBTB34,
ZBTB37, ZBTB39, ZBTB43, ZBTB45, ZBTB46, ZBTB48, ZBTB5, ZBTB6, ZBTB7B, ZBTB9, ZC3H10, ZC3H3, ZCCHC4, ZCCHC7, ZDHHC14, ZDHHC21, ZDHHC22, ZDHHC24, ZDHHC5, ZDHHC6, ZEB2, ZFAND3, ZFHX3, ZFHX4, ZFP1,
ZFP14, ZFP28, ZFP36L1, ZFP57, ZFP64, ZFP82, ZFYVE21, ZG16, ZG16B, ZGPAT, ZHX3, ZIC1, ZIC2, ZIC4, ZIC5, ZKSCAN2, ZKSCAN3, ZKSCAN4, ZKSCAN5, ZKSCAN7, ZKSCAN8, ZMAT3, ZMYM4, ZMYND10, ZMYND15,
ZMYND8, ZNF107, ZNF132, ZNF138, ZNF143, ZNF165, ZNF174, ZNF184, ZNF197, ZNF200, ZNF207, ZNF212, ZNF260, ZNF263, ZNF273, ZNF282, ZNF311, ZNF318, ZNF322, ZNF324, ZNF324B, ZNF335, ZNF345, ZNF346, ZNF35,
ZNF362, ZNF365, ZNF382, ZNF383, ZNF384, ZNF385A, ZNF391, ZNF394, ZNF398, ZNF407, ZNF408, ZNF423, ZNF425, ZNF440, ZNF441, ZNF446, ZNF461, ZNF470, ZNF471, ZNF491, ZNF501, ZNF502, ZNF507, ZNF518A, ZNF521,
ZNF524, ZNF529, ZNF536, ZNF566, ZNF567, ZNF579, ZNF580, ZNF581, ZNF583, ZNF584, ZNF585A, ZNF585B, ZNF592, ZNF605, ZNF608, ZNF623, ZNF629, ZNF638, ZNF652, ZNF654, ZNF655, ZNF660, ZNF662, ZNF664, ZNF667,
ZNF684, ZNF707, ZNF71, ZNF717, ZNF75A, ZNF783, ZNF784, ZNF786, ZNF789, ZNF790, ZNF804A, ZNF804B, ZNF823, ZNF850, ZNF865, ZNF875, ZNFX1, ZNHIT1, ZNHIT3, ZNRD2, ZNRF1, ZP4, ZPLD1, ZSCAN12, ZSCAN16,
ZSCAN2, ZSCAN20, ZSCAN23, ZSCAN26, ZSCAN31, ZSCAN32, ZSCAN9, ZSWIM6, ZW10, ZWILCH
